GO term: DNA strand elongation involved in mitotic DNA replication
Species: Candida parapsilosis CDC317
Database: Gene Ontology annotations
Description: Any DNA strand elongation involved in mitotic cell cycle DNA replication.
Identifier: GO:1902983
Synonyms: DNA strand elongation involved in mitotic cell cycle DNA replication
Parent terms: is a DNA strand elongation involved in nuclear cell cycle DNA replication; is a mitotic cell cycle process; part of mitotic DNA replication
Child terms with annotated genes: mitotic DNA replication lagging strand elongation (2); mitotic DNA replication leading strand elongation (1)
Aspect: biological process
Evidence codes: IEA electronic annotation

Genes annotated directly (3):
- PIF1 (DNA helicase): acts upstream of or within, IEA
- POL2 (DNA polymerase epsilon catalytic subunit): acts upstream of or within, IEA
- PSF1 (DNA replication protein): acts upstream of or within, IEA

Further genes annotated to more specific terms (2):
- POL3 (DNA-directed DNA polymerase delta)
- POL30 (proliferating cell nuclear antigen)
